Organism: Homo sapiens
Source: Enrichr library Rummagene transcription factors
Set type: gene sets mined from supplementary tables of open-access papers
Resource: https://rummagene.com/

Genes (639):
ABCA9, ABLIM1, ACAD8, ACVRL1, ADAD2, ADAM10, ADAM30, ADAMTS1, ADAMTS14, ADAP1, ADCY2, ADCY9, ADGRG1, ADIPOR2, AGO2, AK5, AKAP13, AKNA, ALDH4A1, AMOTL1, ANAPC16, ANKRD11, ANKRD55, ANO7, ANTKMT,
AOC2, ARHGAP15, ARHGAP24, ARHGAP31, ARHGEF10, ARHGEF10L, ARHGEF3, ARID3A, ARMH3, ARRDC2, ARSG, ASAP3, ASGR2, ASH2L, ASXL2, ATG5, ATP11A, ATP2C1, AUH, BABAM2, BAIAP2, BATF, BAZ2B, BCAP29, BCAT1,
BCL11A, BCL2, BICRA, BLM, BSN, BTLA, CACNA2D2, CALD1, CALR, CAMKK2, CARD11, CAST, CBS, CCBE1, CCDC33, CCDC88B, CCDC93, CD247, CD320, CD44, CD5, CD81, CDH1, CDK11A, CDK11B,
CDKAL1, CDKN1A, CEBPE, CELF2, CEP350, CEP63, CFAP92, CHCHD6, CHD2, CHP1, CHST11, CHUK, CLDN1, CLEC16A, CLEC7A, CLMP, CMIP, COL11A1, COL12A1, COL17A1, COL23A1, COPG1, CORO7, CPA1, CPLX2,
CREM, CRISPLD2, CRLF3, CRYAA, CRYBG3, CRYL1, CS, CSF3R, CSK, CSTA, CTAGE1, CTAGE15, CTAGE4, CTAGE6, CTAGE8, CTAGE9, CTBP2, CTDSPL, CTNNBL1, CUX1, CWF19L1, CYTH1, DAAM1, DAGLB, DAND5,
DAZAP1, DCDC2C, DCTN2, DEDD2, DENND2D, DHX16, DIP2B, DIP2C, DISC1, DNAH17, DNAI2, DNAJC18, DNTT, DOCK2, DOK1, DPH5, DSE, DSTN, DSTYK, DTWD2, DTX3, DUSP3, EEF1AKMT2, EHD1, EHMT1,
EIF3A, EIF3H, EIF4G3, ELMO3, EMID1, EML4, ENOX1, ENPP3, ERGIC1, ERI1, ERICH1, ERLIN1, ESM1, ETNK1, ETV6, EXOC4, F12, FAH, FAM120B, FAM168A, FAM193B, FAM53B, FBXL17, FBXO11, FBXO8,
FCGR2A, FDX1, FER1L5, FGD3, FGD4, FGD5, FHIT, FKBP5, FKRP, FLT3, FLYWCH1, FNIP1, FOXK1, FRY, FYN, FZR1, GABPB1, GARRE1, GAS7, GDPD3, GFI1, GGT6, GLB1, GLI2, GLYCTK,
GMDS, GNA13, GNAO1, GNG7, GON4L, GPR171, GPR183, GPR68, GRAMD1B, GRK2, GUCD1, HADH, HCAR2, HCAR3, HDAC4, HECA, HECTD2, HIPK3, HIPK4, HIRIP3, HM13, HMGCR, HPS4, HRH4, HSD11B1,
HTRA4, IDH2, IFIH1, IFNGR2, IGF1R, IGF2BP3, IL17RA, IL18R1, IL23A, IL7R, INA, INHBE, INPP4A, INTS15, INTS3, IPCEF1, IQCE, IQCN, IRAK3, IRF8, ITGA1, ITGAL, ITGB2, ITPKB, JAK3,
JAZF1, KATNIP, KCNE1, KCNJ10, KCNJ15, KIAA0040, KIAA0513, KIAA1671, KIAA1958, KIF13A, KIF17, KLF12, KLHL6, KMT2E, LBH, LCK, LDLRAD4, LGALS12, LGR5, LIME1, LMTK2, LPP, LRBA, LRP2, LRRC41,
LRRC57, LRRC72, LSP1, LTA, LY9, LYPD4, LYSET, LZTFL1, MACO1, MAD1L1, MAEA, MAGI1, MAN1A1, MAN1C1, MAP2K6, MAP3K2, MAP3K20, MAP3K5, MAPK8IP3, MARCHF7, MBP, MCM2, ME1, MED24, MEP1A,
MERTK, MFAP3, MGRN1, MIA2, MIDEAS, MIER2, MME, MOB3B, MOGAT1, MPZL1, MRPL1, MRPL3, MS4A1, MS4A3, MS4A4A, MS4A4E, MSH6, MSRB3, MTHFD1L, MTURN, MYB, MYO18A, MYO1C, MYO5A, MYO9B,
NACC2, NARF, NBAS, NCBP3, NCEH1, NCK2, NCOR2, NDUFA10, NDUFA11, NEBL, NEMF, NFATC1, NFATC2, NFIC, NINJ2, NLRC4, NOS1AP, NOTCH4, NPC1, NR1H4, NR5A2, NRF1, NSD2, NUDT5, NUP155,
OLR1, OR4N5, OSCP1, PALD1, PALLD, PATL2, PBRM1, PBX1, PBX3, PCBP4, PCDH12, PCK2, PDE4B, PDE6A, PDE8B, PELI2, PFKFB2, PHACTR2, PHLPP1, PIGU, PIGY, PIK3CG, PIM1, PIP5K1C, PITPNM2,
PLA2G5, PLBD2, PLCB1, PLCXD2, PLD1, PLD3, PLEKHG5, PLIN4, PNKD, POR, PPA2, PPARG, PPP1R12B, PPP1R1B, PPP1R2, PPP1R2B, PPP1R2P1, PPP3CA, PRAG1, PRDM1, PRKCB, PRKCZ, PROM1, PRRC2B, PRSS8,
PRX, PSCA, PSMB8, PTGIR, PTPRCAP, PTPRJ, PTPRM, PTPRO, PUM1, PYY, PYY3, QDPR, QPCT, RAB11FIP3, RAB2A, RAB5IF, RABGEF1, RAD50, RAP1GAP2, RAPGEF1, RAPGEF6, RAPSN, RARA, RASGRP4, RBBP5,
RBL1, RBMS1, RBSN, RCAN1, RCBTB2, RCSD1, REL, REV3L, RFFL, RFX3, RFX7, RIN3, RIPOR2, RIPOR3, RNASEH2B, RNF103, RNF114, RNF144A, RNF166, RNF43, RNH1, ROCK2, RPN1, RPS6KA2, RPTOR,
RREB1, RTN4, RUNX1, RUNX3, RUVBL1, RXRA, S100A11, S100A5, SAMD4A, SART1, SBNO2, SCAPER, SCCPDH, SCML4, SCRIB, SEC14L2, SEC23B, SEMA3F, SEMA4D, SENP1, SEPTIN9, SERGEF, SERINC2, SETBP1, SETDB1,
SGK1, SH2D3C, SH3BP5, SH3PXD2A, SIRPB1, SIRPG, SLA2, SLC12A6, SLC20A2, SLC22A15, SLC22A23, SLC25A26, SLC35E2A, SLC35E2B, SLC45A4, SLC46A3, SLC51A, SLC5A4, SLC60A1, SLC9D1, SLF1, SLX4IP, SMARCA2, SNAPC5, SNUPN,
SNX14, SNX29, SNX29P2, SOBP, SOCS3, SOX13, SPEF2, SPI1, SPIDR, SPIRE1, SPTLC2, SREBF1, SREBF2, SRPK1, SSBP3, ST18, ST3GAL3, ST3GAL4, ST6GAL1, STAG3, STARD3, STAT3, STC2, STIMATE, STK24,
STK39, SULT1E1, SWAP70, SYNJ2, SYT2, SZT2, TAP1, TBC1D22A, TBCD, TC2N, TCAP, TCF12, TCF3, TCF7L2, TDP1, TEAD1, TENT5B, TGOLN2, THEMIS, TIMP2, TLE1, TLE3, TM4SF20, TMED10, TMEM109,
TMEM123, TMEM204, TMEM207, TMEM217, TMEM217B, TMEM63A, TMEM88, TMIGD3, TMOD3, TMX1, TNFAIP6, TNFSF12, TNFSF12-TNFSF13, TNFSF14, TNIP3, TNK2, TNS1, TP63, TPCN2, TPD52, TPST1, TRABD, TRAF5, TRAPPC6A, TRIM27,
TRIM38, TRIM39, TRIM62, TRIM67, TRPC4AP, TSKU, TSLP, TSPAN14, TSPAN18, TTC32, TVP23B, TVP23C, TVP23C-CDRT4, TXK, UAP1, UBAC2, UBE2T, UBE3C, UIMC1, USP25, USP34, UTRN, VAMP1, VANGL1, VAV1,
VEPH1, VGLL4, VMP1, VPREB1, VPS13D, VPS37C, VPS53, VRK2, VWA8, WDFY1, WDHD1, WDR20, WDR25, WDR45B, WDR88, XPC, XXYLT1, YAF2, YARS1, YEATS2, YPEL5, YY1AP1, ZBTB16, ZBTB2, ZC3HAV1,
ZC3HC1, ZCCHC24, ZDHHC2, ZDHHC3, ZEB2, ZFP36L1, ZFR, ZFYVE28, ZHX2, ZNF683, ZNF689, ZNF710, ZNF853, ZNRF2

Set: PMC8088646-13148 2021 1081 MOESM1 ESM.xlsx-ST12-Unnamed 1 KLF6
Study: PMC8088646
